# very-low-density lipoprotein particle receptor binding (GO:0070326)

Organism: Homo sapiens
Source: miEAA, GO Annotations indirect mature

microRNAs (132):
hsa-miR-4695-5p hsa-miR-3126-5p hsa-miR-4325 hsa-miR-6797-5p hsa-miR-192-5p hsa-miR-6131 hsa-miR-519d-3p hsa-miR-509-3-5p hsa-miR-6515-5p hsa-miR-128-3p hsa-miR-6790-3p hsa-miR-615-3p hsa-miR-4667-5p hsa-miR-7156-3p hsa-miR-6721-5p hsa-miR-3691-3p hsa-miR-519c-3p hsa-miR-335-5p hsa-miR-3612 hsa-miR-6501-3p hsa-miR-93-5p hsa-miR-548s hsa-miR-7851-3p hsa-miR-616-5p hsa-miR-4293
hsa-miR-4721 hsa-miR-7703 hsa-miR-4781-3p hsa-miR-3663-5p hsa-miR-939-5p hsa-miR-5590-3p hsa-miR-1304-3p hsa-miR-6875-5p hsa-miR-1208 hsa-miR-4668-3p hsa-miR-4656 hsa-miR-342-3p hsa-miR-1182 hsa-miR-367-5p hsa-miR-6873-5p hsa-miR-140-3p hsa-miR-500b-3p hsa-miR-17-5p hsa-miR-193a-5p hsa-miR-6760-3p hsa-miR-26b-5p hsa-miR-6761-5p hsa-miR-378a-5p hsa-miR-4700-5p hsa-miR-371b-5p
hsa-miR-1912-3p hsa-miR-483-5p hsa-miR-3150a-3p hsa-miR-765 hsa-miR-519b-3p hsa-miR-383-3p hsa-miR-4658 hsa-miR-138-2-3p hsa-miR-4796-3p hsa-miR-1184 hsa-miR-1249-5p hsa-miR-4446-3p hsa-miR-142-5p hsa-miR-4423-5p hsa-miR-7107-5p hsa-miR-1908-5p hsa-miR-767-5p hsa-miR-3175 hsa-miR-1228-3p hsa-miR-20a-5p hsa-miR-372-5p hsa-miR-6848-3p hsa-miR-3659 hsa-miR-215-5p hsa-miR-4802-5p
hsa-miR-4755-3p hsa-miR-6843-3p hsa-miR-124-3p hsa-miR-759 hsa-miR-6767-3p hsa-miR-4454 hsa-miR-1303 hsa-miR-3187-3p hsa-miR-6501-5p hsa-miR-3174 hsa-miR-588 hsa-miR-3613-3p hsa-miR-4701-5p hsa-miR-7153-3p hsa-miR-371a-5p hsa-miR-10a-5p hsa-miR-526b-3p hsa-miR-6821-3p hsa-miR-6763-5p hsa-miR-6864-5p hsa-miR-95-5p hsa-miR-1915-3p hsa-miR-4435 hsa-miR-6882-5p hsa-miR-6764-5p
hsa-miR-3609 hsa-miR-6825-5p hsa-miR-138-5p hsa-miR-106b-5p hsa-miR-6852-5p hsa-miR-20b-5p hsa-miR-1343-5p hsa-miR-7977 hsa-miR-5186 hsa-miR-199a-3p hsa-miR-7106-5p hsa-miR-6790-5p hsa-miR-7845-5p hsa-miR-8089 hsa-miR-197-3p hsa-miR-5586-3p hsa-miR-4716-5p hsa-miR-6758-5p hsa-miR-548ah-5p hsa-miR-6856-5p hsa-miR-519a-3p hsa-miR-744-3p hsa-miR-199a-5p hsa-miR-4418 hsa-miR-649
hsa-miR-373-5p hsa-miR-509-5p hsa-miR-106a-5p hsa-miR-1295b-5p hsa-miR-650 hsa-miR-3976 hsa-miR-574-5p
